# Absent inner dynein arms

Organism: Homo sapiens
Source: Human Phenotype Ontology gene annotations

Absence of the inner dynein arms of respiratory motile cilia, which normally are situated within the peripheral microtubules of motile cilia. This feature is usually appreciated by electron microscopy.

Genes with this phenotype in their diseases (4):
- CCDC39 (coiled-coil domain 39 molecular ruler complex subunit): primary ciliary dyskinesia 14 (OMIM:613807)
- DNAAF1 (dynein axonemal assembly factor 1): primary ciliary dyskinesia 13 (OMIM:613193, 8/8)
- DNAAF5 (dynein axonemal assembly factor 5): primary ciliary dyskinesia 18 (OMIM:614874, 9/9)
- DNAH7 (dynein axonemal heavy chain 7): ciliary dyskinesia, primary, 50 (OMIM:620356, 4/4)

Further genes annotated to more specific terms (5):
DNAAF3, DNAAF11, TTC12, ZMYND10, CFAP300

Identifier: HP:0012257
Parent terms: is a Absent/shortened dynein arms
Child terms with annotated genes: Absent inner and outer dynein arms (5)
